# V5L.pa

Organism: Caenorhabditis elegans
Source: Alliance of Genome Resources curated wild-type expression

post-embryonic cell of pedigree V5L.pa

Genes expressed here (1):
- ztf-6 (Zinc finger protein ztf-6): (L1 larva Ce, in situ reporter) PMID:29301976; (L2 larva Ce, in situ reporter) PMID:29301976

Identifier: WBbt:0007447
Parent terms: is a post-embryonic cell
